Relations of Homo sapiens ISG15 in curated interaction databases, through Pathway Commons

ISG15 interacts with AAAS (BioGRID) [PMID 16009940]; ABCF2 (BioGRID) [PMID 16009940, 33024031]; ACLY (BioGRID) [PMID 16009940, 33024031]; ACOT8 (BioGRID) [PMID 16009940]; ACTA1 (BioGRID) [PMID 16009940]; ACTB (BioGRID) [PMID 33024031]; ACTBL2 (BioGRID) [PMID 33024031]; ACTC1 (BioGRID) [PMID 33024031]; ACTG1 (BioGRID) [PMID 33024031]; ACTN1 (BioGRID) [PMID 16009940]; ACTN4 (BioGRID) [PMID 16009940, 33024031]; ADRM1 (BioGRID) [PMID 34599178]; AHNAK (BioGRID) [PMID 16009940, 33024031]; AHNAK2 (BioGRID) [PMID 33024031]; AIMP1 (BioGRID) [PMID 33024031]; AKR1B10 (BioGRID) [PMID 33024031]; AKR1C2 (BioGRID) [PMID 33024031]; AKR1C3 (BioGRID) [PMID 33024031]; ALDH1A1 (BioGRID) [PMID 33024031]; ALDH1A3 (BioGRID) [PMID 35831314]; ALDH4A1 (BioGRID) [PMID 35831314]; ALDOA (BioGRID) [PMID 16009940, 33024031]; ANXA1 (BioGRID) [PMID 33024031]; ANXA2 (BioGRID) [PMID 16009940]; ANXA3 (BioGRID) [PMID 16009940].
ISG15 interacts with ANXA5 (BioGRID) [PMID 16009940]; AP2A1 (BioGRID) [PMID 33024031]; AP2A2 (BioGRID) [PMID 33024031]; AP2B1 (BioGRID) [PMID 33024031]; AP2M1 (BioGRID) [PMID 33024031]; ARF4 (BioGRID) [PMID 33024031]; ARID5B (BioGRID) [PMID 16009940]; ARL6IP5 (IntAct) [PMID 26259872]; ASCC3 (BioGRID) [PMID 33024031]; ATF1 (BioGRID) [PMID 34599178]; ATG5 (BioGRID) [PMID 33024031]; ATIC (BioGRID) [PMID 16009940]; ATL3 (IntAct/BioGRID) [PMID 26259872, 33024031]; ATP13A1 (BioGRID) [PMID 33024031]; ATP1A1 (BioGRID) [PMID 33024031]; ATP2A2 (BioGRID) [PMID 33024031]; ATP2B1 (BioGRID) [PMID 33024031]; ATP5F1A (BioGRID) [PMID 16009940, 33024031]; ATP5F1B (BioGRID) [PMID 16009940, 33024031]; ATXN2 (BioGRID) [PMID 16009940]; ATXN2L (BioGRID) [PMID 16009940, 33024031]; BAG1 (BioGRID) [PMID 34428256]; BAG2 (BioGRID) [PMID 34599178]; BAG3 (BioGRID) [PMID 23824909]; BAG5 (BioGRID) [PMID 32850835].
ISG15 interacts with BCAP31 (IntAct/BioGRID) [PMID 26259872, 33024031]; BCLAF1 (BioGRID) [PMID 33024031]; BLK (BioGRID) [PMID 33961781]; BMP2K (BioGRID) [PMID 33024031]; BRAP (BioGRID) [PMID 34599178]; BRIX1 (BioGRID) [PMID 33024031]; C1QBP (BioGRID) [PMID 33024031]; CACYBP (BioGRID) [PMID 34599178]; CAD (BioGRID) [PMID 33024031]; CALD1 (BioGRID) [PMID 16009940]; CAND1 (BioGRID) [PMID 33024031]; CANX (BioGRID) [PMID 33024031]; CAPN7 (BioGRID) [PMID 34599178]; CAV1 (BioGRID) [PMID 33024031]; CBX4 (BioGRID) [PMID 16009940]; CBX5 (BioGRID) [PMID 34599178]; CCNL1 (BioGRID) [PMID 16009940]; CCT2 (BioGRID) [PMID 16009940, 33024031]; CCT3 (BioGRID) [PMID 16009940, 33024031]; CCT4 (BioGRID) [PMID 16009940, 33024031]; CCT6A (BioGRID) [PMID 33024031]; CCT8 (BioGRID) [PMID 33024031]; CD99L2 (BioGRID) [PMID 34599178]; CDK3 (BioGRID) [PMID 33024031]; CDKN2A (BioGRID) [PMID 34599178].
ISG15 interacts with CFL1 (BioGRID) [PMID 16009940, 16815975]; CFTR (IntAct/BioGRID) [PMID 26618866]; CHD1 (BioGRID) [PMID 16009940]; CHMP5 (BioGRID) [PMID 16009940, 20164219, 34599178]; CKAP4 (BioGRID) [PMID 33024031]; CLIC1 (BioGRID) [PMID 16009940]; CLINT1 (BioGRID) [PMID 33024031]; CLK1 (BioGRID) [PMID 16009940]; CLPTM1 (BioGRID) [PMID 33024031]; CLPTM1L (IntAct) [PMID 26259872]; CLTC (BioGRID) [PMID 16009940, 33024031]; COPA (BioGRID) [PMID 33024031]; COPB2 (BioGRID) [PMID 33024031]; CSE1L (BioGRID) [PMID 33024031]; CSNK2A1 (BioGRID) [PMID 16009940]; CTNNB1 (BioGRID) [PMID 20581239]; CUEDC1 (BioGRID) [PMID 34599178]; CYB5R3 (BioGRID) [PMID 31536960]; DAB2 (BioGRID) [PMID 33024031]; DAD1 (IntAct) [PMID 26259872]; DARS1 (BioGRID) [PMID 33024031]; DDB1 (BioGRID) [PMID 33024031]; DDB2 (BioGRID) [PMID 16009940]; DDOST (BioGRID) [PMID 33024031, 34599178]; DDX1 (BioGRID) [PMID 33024031].
ISG15 interacts with DDX17 (BioGRID) [PMID 16009940, 33024031]; DDX23 (BioGRID) [PMID 33024031]; DDX39A (BioGRID) [PMID 33024031]; DDX39B (BioGRID) [PMID 33024031]; DDX3X (BioGRID) [PMID 33024031]; DDX42 (BioGRID) [PMID 16009940]; DDX54 (BioGRID) [PMID 33024031]; DEPDC7 (BioGRID) [PMID 16009940]; DHCR24 (IntAct) [PMID 26259872]; DHCR7 (IntAct) [PMID 26259872]; DHX15 (BioGRID) [PMID 33024031]; DHX30 (BioGRID) [PMID 33024031]; DHX9 (BioGRID) [PMID 33024031]; DNAJB1 (BioGRID) [PMID 16009940, 34599178]; DNAJB2 (BioGRID) [PMID 34599178]; DNAJB4 (BioGRID) [PMID 16009940]; DNAJB5 (BioGRID) [PMID 34599178]; DNAJB6 (BioGRID) [PMID 34599178]; DPY19L1 (BioGRID) [PMID 33024031]; DSG2 (BioGRID) [PMID 33024031]; DSTN (BioGRID) [PMID 16815975]; DYNC1H1 (BioGRID) [PMID 33024031]; DYRK1A (BioGRID) [PMID 16009940]; EBP (IntAct) [PMID 26259872]; EEF1A2 (BioGRID) [PMID 16009940].
ISG15 interacts with EEF1G (BioGRID) [PMID 16009940]; EEF2 (BioGRID) [PMID 16009940, 33024031]; EFTUD2 (BioGRID) [PMID 33024031]; EIF2AK2 (BioGRID) [PMID 16009940, 33024031]; EIF4G1 (BioGRID) [PMID 16009940, 33024031]; ELAVL1 (BioGRID) [PMID 16009940]; ELF3 (IntAct/BioGRID) [PMID 17353931]; EMC1 (BioGRID) [PMID 33024031]; ENO1 (BioGRID) [PMID 16009940, 16815975, 16884686, 33024031]; EPHX1 (BioGRID) [PMID 33024031]; EPPK1 (BioGRID) [PMID 16009940]; EPRS1 (BioGRID) [PMID 33024031]; ERCC2 (BioGRID) [PMID 16884686]; ERGIC1 (IntAct) [PMID 26259872]; ERGIC3 (IntAct) [PMID 26259872]; ERLIN1 (BioGRID) [PMID 33024031]; ERMP1 (BioGRID) [PMID 33024031]; EZH2 (BioGRID) [PMID 36517590]; EZR (BioGRID) [PMID 16009940]; FAF1 (BioGRID) [PMID 34599178]; FAM120C (BioGRID) [PMID 16009940]; FAM98A (BioGRID) [PMID 33024031]; FARS2 (BioGRID) [PMID 16009940]; FASN (BioGRID) [PMID 16009940, 33024031]; FBP1 (BioGRID) [PMID 32041737].
ISG15 interacts with FLII (BioGRID) [PMID 33024031]; FLNA (BioGRID) [PMID 16009940, 33024031]; FLNB (IntAct/BioGRID) [PMID 16009940, 19270716, 33024031]; FLOT1 (BioGRID) [PMID 33024031]; FLOT2 (BioGRID) [PMID 33024031]; FMR1-AS1 (BioGRID) [PMID 33024031]; FOLR1 (BioGRID) [PMID 34185411]; FSTL4 (IntAct) [PMID 26259872]; FTSJ3 (BioGRID) [PMID 33024031]; FUBP3 (BioGRID) [PMID 16009940]; FUS (BioGRID) [PMID 34599178]; FUT4 (BioGRID) [PMID 16884686]; G3BP1 (BioGRID) [PMID 16009940]; GALNT2 (BioGRID) [PMID 33024031]; GANAB (BioGRID) [PMID 16009940]; GAPDH (BioGRID) [PMID 16815975, 33024031]; GBP1 (BioGRID) [PMID 16009940]; GCN1 (BioGRID) [PMID 33024031]; GDI2 (BioGRID) [PMID 16009940]; GNL3 (BioGRID) [PMID 33024031]; GPI (BioGRID) [PMID 16009940, 33024031]; GRPEL1 (BioGRID) [PMID 34599178]; GSN (BioGRID) [PMID 33024031]; GSR (BioGRID) [PMID 16009940]; GSTP1 (BioGRID) [PMID 16009940].
ISG15 interacts with GTF2IRD1 (BioGRID) [PMID 33961781]; GULP1 (BioGRID) [PMID 33024031]; HACD3 (BioGRID) [PMID 33024031]; HDAC6 (BioGRID) [PMID 25429107, 34599178]; HELZ2 (BioGRID) [PMID 16009940]; HERC3 (BioGRID) [PMID 34599178]; HERC4 (BioGRID) [PMID 34599178]; HERC5 (BioGRID) [PMID 16009940, 16815975, 24693865]; HIF1A (BioGRID) [PMID 24056783]; HNRNPA2B1 (BioGRID) [PMID 16009940]; HNRNPA3 (BioGRID) [PMID 33024031]; HNRNPF (BioGRID) [PMID 33024031]; HNRNPK (BioGRID) [PMID 16009940]; HNRNPL (BioGRID) [PMID 16009940, 33024031]; HNRNPM (BioGRID) [PMID 33024031]; HNRNPU (BioGRID) [PMID 16009940]; HP1BP3 (BioGRID) [PMID 33024031]; HSP90AA1 (BioGRID) [PMID 16009940, 33024031]; HSP90AB1 (BioGRID) [PMID 16009940, 33024031]; HSPA1A (BioGRID) [PMID 16009940, 33024031]; HSPA1B (BioGRID) [PMID 16009940, 33024031]; HSPA4 (BioGRID) [PMID 16884686]; HSPA7 (BioGRID) [PMID 16009940, 33024031]; HSPA8 (BioGRID) [PMID 16009940, 16815975, 33024031]; HSPB1 (BioGRID) [PMID 16815975, 33024031, 34599178].
ISG15 interacts with HSPD1 (BioGRID) [PMID 16009940]; IARS1 (BioGRID) [PMID 33024031]; IBTK (BioGRID) [PMID 33024031]; IFIH1 (IntAct) [PMID 33727702]; IFIT1 (BioGRID) [PMID 16009940]; IFIT2 (BioGRID) [PMID 16009940]; IFIT3 (BioGRID) [PMID 16009940]; IFIT5 (BioGRID) [PMID 16009940]; IFNA1 (IntAct/BioGRID) [PMID 28514442, 33961781]; IFNA10 (IntAct/BioGRID) [PMID 28514442, 33961781]; IFNA13 (IntAct/BioGRID) [PMID 28514442, 33961781]; IFNA14 (IntAct/BioGRID) [PMID 26186194, 28514442, 33961781]; IFNA2 (IntAct/BioGRID) [PMID 26186194, 28514442, 33961781]; IFNA21 (IntAct/BioGRID) [PMID 28514442, 33961781]; IFNA4 (IntAct/BioGRID) [PMID 28514442, 33961781]; IFNA5 (IntAct/BioGRID) [PMID 26186194, 28514442, 33961781]; IFNA7 (BioGRID) [PMID 33961781]; IFNA8 (IntAct/BioGRID) [PMID 26186194, 28514442, 33961781]; IFNB1 (HPRD) [PMID 16872604]; IFNL3 (IntAct/BioGRID) [PMID 28514442]; IFNW1 (IntAct/BioGRID) [PMID 28514442, 33961781]; ILF3 (BioGRID) [PMID 33024031]; IMMT (BioGRID) [PMID 33024031]; IQGAP1 (BioGRID) [PMID 16009940]; IST1 (BioGRID) [PMID 34599178].
ISG15 interacts with JAK1 (BioGRID) [PMID 33024031]; KCNN4 (IntAct) [PMID 26259872]; KLHL26 (BioGRID) [PMID 34599178]; KPNA2 (BioGRID) [PMID 33024031]; KRT19 (BioGRID) [PMID 33024031]; KRT81 (BioGRID) [PMID 33024031]; KRT9 (BioGRID) [PMID 33024031]; LAP3 (BioGRID) [PMID 16009940]; LARS1 (BioGRID) [PMID 33024031]; LDHA (BioGRID) [PMID 16009940]; LDHB (BioGRID) [PMID 33024031]; LGMN (BioGRID) [PMID 16009940]; LIMCH1 (BioGRID) [PMID 33024031]; LMAN1 (BioGRID) [PMID 33024031]; LMAN2 (BioGRID) [PMID 16009940]; LMNA (BioGRID) [PMID 16009940, 33024031]; LMO7 (BioGRID) [PMID 33024031]; LRRC25 (BioGRID) [PMID 29288164]; LRRC59 (BioGRID) [PMID 33024031]; LRRFIP2 (BioGRID) [PMID 33024031]; LUZP1 (BioGRID) [PMID 33024031]; LYAR (BioGRID) [PMID 33024031]; MAGT1 (IntAct) [PMID 26259872]; MAP3K7 (BioGRID) [PMID 34599178]; MAP4 (BioGRID) [PMID 16009940].
ISG15 interacts with MARS1 (BioGRID) [PMID 33024031]; MATR3 (BioGRID) [PMID 33024031]; MEPCE (BioGRID) [PMID 16009940]; MINDY3 (BioGRID) [PMID 34599178]; MISP (BioGRID) [PMID 33024031]; MITD1 (BioGRID) [PMID 34599178]; MLF1 (BioGRID) [PMID 34599178]; MLF2 (BioGRID) [PMID 34599178]; MMP15 (BioGRID) [PMID 34599178]; MPRIP (BioGRID) [PMID 33024031]; MRTO4 (BioGRID) [PMID 33024031, 34599178]; MSN (BioGRID) [PMID 16009940]; MTDH (BioGRID) [PMID 33024031]; MTHFD1 (BioGRID) [PMID 33024031]; MX1 (BioGRID) [PMID 16009940]; MYBBP1A (BioGRID) [PMID 33024031]; MYH10 (BioGRID) [PMID 33024031]; MYH7B (BioGRID) [PMID 33024031]; MYH9 (BioGRID) [PMID 16009940, 33024031]; MYL12A (BioGRID) [PMID 33024031]; MYL12B (BioGRID) [PMID 33024031]; MYL6 (BioGRID) [PMID 33024031]; MYL6B (BioGRID) [PMID 33024031]; MYO18A (BioGRID) [PMID 33024031]; MYO1B (BioGRID) [PMID 33024031].
ISG15 interacts with MYO1C (BioGRID) [PMID 33024031]; MYO1E (BioGRID) [PMID 33024031]; MYO5A (BioGRID) [PMID 33024031]; MYO5C (BioGRID) [PMID 33024031]; MYO6 (BioGRID) [PMID 33024031]; MYOF (BioGRID) [PMID 16009940, 33024031]; NACA (BioGRID) [PMID 16009940]; NAP1L1 (BioGRID) [PMID 33024031, 34599178]; NARS2 (IntAct) [PMID 26259872]; NAT10 (BioGRID) [PMID 33024031]; NBR1 (BioGRID) [PMID 33545068]; NCL (BioGRID) [PMID 34599178]; NEDD4 (IntAct/DIP/BioGRID) [PMID 18287095, 18305167]; NFIX (BioGRID) [PMID 16009940]; NFKB1 (IntAct) [PMID 25609649]; NIT2 (BioGRID) [PMID 35831314]; NPLOC4 (BioGRID) [PMID 34599178]; NSFL1C (BioGRID) [PMID 34599178]; NUP205 (BioGRID) [PMID 33024031]; NUP43 (BioGRID) [PMID 16009940]; OGA (BioGRID) [PMID 33961781]; OGDH (BioGRID) [PMID 16009940]; OSTC (IntAct) [PMID 26259872]; PABPC1 (BioGRID) [PMID 33024031]; PAFAH1B1 (BioGRID) [PMID 16009940].
ISG15 interacts with PALLD (BioGRID) [PMID 16009940]; PARK7 (BioGRID) [PMID 35831314]; PARP1 (BioGRID) [PMID 33024031]; PCBP1 (BioGRID) [PMID 33024031]; PCM1 (BioGRID) [PMID 33024031]; PEBP1 (BioGRID) [PMID 34599178]; PFN1 (BioGRID) [PMID 16009940, 34599178]; PGD (BioGRID) [PMID 16009940, 33024031]; PGK1 (BioGRID) [PMID 16009940, 33024031]; PGRMC2 (BioGRID) [PMID 33024031]; PHB2 (BioGRID) [PMID 33024031]; PHGDH (BioGRID) [PMID 16009940]; PICALM (BioGRID) [PMID 33024031]; PKM (BioGRID) [PMID 16009940, 33024031]; PLEC (BioGRID) [PMID 16009940, 33024031]; PLOD1 (BioGRID) [PMID 16009940]; PLOD3 (BioGRID) [PMID 16009940]; PLS1 (BioGRID) [PMID 16009940]; PLS3 (BioGRID) [PMID 16009940]; POR (BioGRID) [PMID 33024031]; PPIA (BioGRID) [PMID 33024031]; PPM1B (IntAct/BioGRID/HPRD) [PMID 16872604, 16884686]; PPP1CB (BioGRID) [PMID 33024031]; PPP1R10 (BioGRID) [PMID 16009940]; PPP1R12A (BioGRID) [PMID 33024031].
ISG15 interacts with PRDX1 (BioGRID) [PMID 16009940, 16815975]; PRDX6 (BioGRID) [PMID 16815975, 35831314]; PRKDC (IntAct/BioGRID) [PMID 26259872, 33024031]; PRKN (IntAct) [PMID 32814053]; PRPF8 (BioGRID) [PMID 33024031]; PRRC2C (BioGRID) [PMID 33024031]; PSMA1 (BioGRID) [PMID 34599178]; PSMA2 (BioGRID) [PMID 34599178]; PSMA3 (BioGRID) [PMID 34599178]; PSMA4 (BioGRID) [PMID 34599178]; PSMA5 (BioGRID) [PMID 34599178]; PSMA6 (BioGRID) [PMID 34599178]; PSMA7 (BioGRID) [PMID 16009940, 34599178]; PSMB1 (BioGRID) [PMID 34599178]; PSMB2 (BioGRID) [PMID 34599178]; PSMB3 (BioGRID) [PMID 34599178]; PSMB4 (BioGRID) [PMID 34599178]; PSMB5 (BioGRID) [PMID 34599178]; PSMB6 (BioGRID) [PMID 34599178]; PSMB7 (BioGRID) [PMID 34599178]; PSMC1 (BioGRID) [PMID 34599178]; PSMC3 (BioGRID) [PMID 34599178]; PSMC4 (BioGRID) [PMID 34599178]; PSMC6 (BioGRID) [PMID 34599178]; PSMD1 (BioGRID) [PMID 34599178].
ISG15 interacts with PSMD11 (BioGRID) [PMID 34599178]; PSMD13 (BioGRID) [PMID 34599178]; PSMD14 (BioGRID) [PMID 34599178]; PSMD2 (BioGRID) [PMID 34599178]; PSMD3 (BioGRID) [PMID 33024031]; PSMD4 (BioGRID) [PMID 34599178]; PSMD6 (BioGRID) [PMID 34599178]; PSMD7 (BioGRID) [PMID 34599178]; PSMD8 (BioGRID) [PMID 34599178]; PTBP1 (BioGRID) [PMID 16009940]; PYM1 (BioGRID) [PMID 16009940]; QARS1 (BioGRID) [PMID 33024031]; QSOX2 (IntAct) [PMID 26259872]; QTRT2 (BioGRID) [PMID 16009940]; RAB11A (BioGRID) [PMID 33024031]; RACK1 (BioGRID) [PMID 16009940]; RAD23A (BioGRID) [PMID 34599178]; RAD23B (BioGRID) [PMID 34599178]; RAI14 (BioGRID) [PMID 33024031]; RAN (BioGRID) [PMID 16009940, 33024031]; RARS1 (BioGRID) [PMID 33024031]; RBBP4 (BioGRID) [PMID 16009940]; RBM15B (BioGRID) [PMID 16009940]; RBM25 (BioGRID) [PMID 33024031]; RBM28 (BioGRID) [PMID 33024031].
ISG15 interacts with RDH11 (BioGRID) [PMID 16009940]; REEP5 (IntAct) [PMID 26259872]; RET (BioGRID) [PMID 33024031]; RGS3 (BioGRID) [PMID 16884686]; RIGI (BioGRID) [PMID 16009940, 29288164]; RNF115 (BioGRID) [PMID 34599178]; RNF213 (BioGRID) [PMID 34599178]; RPL13A (BioGRID) [PMID 33024031]; RPL23 (BioGRID) [PMID 34599178]; RPL23A (BioGRID) [PMID 33024031]; RPL24 (BioGRID) [PMID 16009940]; RPL27A (BioGRID) [PMID 16009940]; RPL3 (BioGRID) [PMID 34599178]; RPN2 (IntAct/BioGRID) [PMID 26259872, 34599178]; RPS26 (BioGRID) [PMID 33024031]; RPS27A (BioGRID) [PMID 16009940]; RSL1D1 (BioGRID) [PMID 33024031]; RTN4 (IntAct) [PMID 26259872]; RUVBL1 (BioGRID) [PMID 33024031]; RUVBL2 (BioGRID) [PMID 33024031]; SACM1L (IntAct) [PMID 26259872]; SEC16A (BioGRID) [PMID 33024031]; SEC22B (IntAct) [PMID 26259872]; SEC61A1 (IntAct) [PMID 26259872]; SENP1 (BioGRID) [PMID 16009940].
ISG15 interacts with SEPTIN2 (BioGRID) [PMID 18305167]; SERBP1 (BioGRID) [PMID 16009940, 33024031]; SERPINB5 (BioGRID) [PMID 16009940]; SERPINH1 (BioGRID) [PMID 33024031]; SF3A2 (BioGRID) [PMID 16009940]; SF3B3 (BioGRID) [PMID 33024031]; SF3B4 (BioGRID) [PMID 16009940]; SFN (BioGRID) [PMID 17222803]; SH2D3C (IntAct/BioGRID) [PMID 31980649]; SIK3 (BioGRID) [PMID 36736316]; SIN3A (BioGRID) [PMID 16009940]; SLC1A5 (IntAct) [PMID 26259872]; SLC25A3 (BioGRID) [PMID 33024031]; SLC25A6 (BioGRID) [PMID 33024031]; SLC3A2 (BioGRID) [PMID 33024031]; SLC4A7 (IntAct) [PMID 26259872]; SMAD4 (BioGRID) [PMID 16009940]; SMPD4 (IntAct) [PMID 26259872]; SND1 (BioGRID) [PMID 33024031]; SNRNP200 (BioGRID) [PMID 16009940, 33024031]; SPAST (BioGRID) [PMID 34599178]; SPATS2 (BioGRID) [PMID 33024031]; SPATS2L (BioGRID) [PMID 33024031]; SPECC1L (BioGRID) [PMID 33024031]; SPRTN (BioGRID) [PMID 33567341].
ISG15 interacts with SPTAN1 (BioGRID) [PMID 33024031]; SQOR (BioGRID) [PMID 33024031]; SQSTM1 (BioGRID) [PMID 25429107, 33024031]; SRPK1 (BioGRID) [PMID 33024031]; SRSF1 (BioGRID) [PMID 33024031]; SRSF3 (BioGRID) [PMID 33024031]; SSRP1 (BioGRID) [PMID 33024031]; STAT1 (BioGRID) [PMID 16009940, 33024031]; STAU1 (BioGRID) [PMID 33024031]; STK38 (BioGRID) [PMID 16884686]; STT3B (IntAct) [PMID 26259872]; SUMO1 (BioGRID) [PMID 34599178]; SUPT16H (BioGRID) [PMID 33024031]; SURF4 (IntAct) [PMID 26259872]; TAB1 (BioGRID) [PMID 34599178]; TAB2 (BioGRID) [PMID 34599178]; TAF2 (BioGRID) [PMID 16009940]; TAGLN (IntAct/BioGRID) [PMID 16009940, 32774160]; TAP1 (BioGRID) [PMID 33024031]; TAPBP (BioGRID) [PMID 33024031]; TARS1 (BioGRID) [PMID 16009940]; TBL2 (BioGRID) [PMID 33024031]; TCP1 (BioGRID) [PMID 33024031]; TECR (IntAct) [PMID 26259872]; TFRC (BioGRID) [PMID 33024031].
ISG15 interacts with THRAP3 (BioGRID) [PMID 33024031]; TIMM50 (BioGRID) [PMID 33024031]; TJP1 (BioGRID) [PMID 33024031]; TKFC (BioGRID) [PMID 35831314]; TKT (BioGRID) [PMID 16009940, 33024031]; TM9SF2 (BioGRID) [PMID 33024031]; TM9SF3 (BioGRID) [PMID 33024031]; TMEM43 (IntAct/BioGRID) [PMID 26259872, 33024031]; TMOD3 (BioGRID) [PMID 16009940, 33024031]; TMPO (BioGRID) [PMID 33024031]; TNK2 (IntAct/BioGRID) [PMID 28514442, 33961781]; TOM1 (BioGRID) [PMID 34599178]; TOP2A (BioGRID) [PMID 16009940]; TOP2B (BioGRID) [PMID 33024031]; TP63 (BioGRID) [PMID 33024031]; TPM1 (BioGRID) [PMID 33024031]; TPM2 (BioGRID) [PMID 33024031]; TPM3 (BioGRID) [PMID 33024031, 34599178]; TPM4 (BioGRID) [PMID 33024031, 34599178]; TRAF2 (BioGRID) [PMID 33024031]; TRAFD1 (BioGRID) [PMID 34599178]; TRAP1 (BioGRID) [PMID 34599178]; TRIM25 (BioGRID) [PMID 17222803]; TRIM67 (BioGRID) [PMID 36215168]; TSPYL5 (IntAct/BioGRID) [PMID 34591612].
ISG15 interacts with TUBA1B (BioGRID) [PMID 34599178]; TUBB3 (BioGRID) [PMID 33024031]; TUBB6 (BioGRID) [PMID 33024031]; TXNL1 (BioGRID) [PMID 34599178]; TXNRD1 (BioGRID) [PMID 16009940]; U2AF2 (BioGRID) [PMID 33024031]; UACA (BioGRID) [PMID 33024031]; UBA7 (IntAct/DIP/BioGRID/HPRD) [PMID 14976209, 16009940, 16189514, 16872604, 16884686, 17597759 and 6 more]; UBAP2L (BioGRID) [PMID 16009940]; UBE2D3 (BioGRID) [PMID 17719635]; UBE2E2 (HPRD) [PMID 16872604]; UBE2L6 (BioGRID) [PMID 16009940]; UBE2N (BioGRID) [PMID 16009940, 16112642, 22693631]; UBTF (BioGRID) [PMID 33024031]; UBXN1 (BioGRID) [PMID 34599178]; UBXN6 (BioGRID) [PMID 34599178]; UCHL5 (BioGRID) [PMID 34599178]; UEVLD (BioGRID) [PMID 34599178]; UFD1 (BioGRID) [PMID 34599178]; UGDH (BioGRID) [PMID 33024031]; UGP2 (BioGRID) [PMID 22939629]; ULK3 (BioGRID) [PMID 34599178]; USP14 (BioGRID) [PMID 35962463]; USP18 (IntAct/DIP/BioGRID/HPRD) [PMID 16189514, 25307056, 25416956, 30858391, 31515488, 32296183 and 4 more]; USP21 (BioGRID) [PMID 21399617, 35962463].
ISG15 interacts with USP5 (BioGRID) [PMID 35962463]; UTP4 (BioGRID) [PMID 16009940]; VAPA (BioGRID) [PMID 33024031]; VCP (BioGRID) [PMID 16009940, 33024031, 34599178]; VIM (BioGRID) [PMID 16009940, 33024031]; WARS1 (BioGRID) [PMID 16009940, 33024031]; WDR1 (BioGRID) [PMID 16009940]; WDR33 (BioGRID) [PMID 16009940]; XRCC5 (BioGRID) [PMID 16009940]; XRCC6 (BioGRID) [PMID 16009940]; YBX1 (BioGRID) [PMID 33024031]; YOD1 (BioGRID) [PMID 34599178]; YTHDC1 (BioGRID) [PMID 16009940]; YTHDF3 (BioGRID) [PMID 16009940]; YWHAB (BioGRID) [PMID 33024031]; ZC3H15 (BioGRID) [PMID 16009940]; ZC3HAV1 (BioGRID) [PMID 16009940]; ZMPSTE24 (BioGRID) [PMID 33024031]; ZNF281 (BioGRID) [PMID 16009940]; ZNF318 (BioGRID) [PMID 22939629].